DisGeNET Gene-Disease Associations
Organism: Homo sapiens
Source: Harmonizome
Gene-disease associations sourced from curated repositories, GWAS catalogues, animal models and the scientific literature

Otitis Media, Susceptibility To (Finding): A2ML1
Benign Neoplasm Of Uterus: IGF1
Cyclin-Dependent Kinase-Like 5 Deficiency: CDKL5, CLIP1, GREM1, GRIA2, HTR7
Adult Acute Myeloid Leukemia In Remission: CSF3
Hereditary Anemia: CDA, G6PD, HBA1, HBA2
Phosphoglycerate Dehydrogenase Deficiency: BMI1, COMMD3-BMI1, PHGDH, POU5F1, SOX2
Refractory Lung Non-Small Cell Carcinoma: ALK, CD274, EGFR, MUC1
Adult Pure Erythroid Leukemia: ABL1, CTNNB1, FANCB, MYC, TP53
Pigmented Dermatofibrosarcoma Protuberans (Bednar Tumor): COL1A1, PDGFB
Chronic Lyme Disease: IL17A, IL23R
De Quervain Disease: ESR2, IL17B, IL20
Hereditary Vascular Retinopathy: TREX1
Hereditary Antithrombin Deficiency: F10, PROS1, SERPINC1
Non Dystrophic Myotonia: CLCN1, SCN4A, SCN5A
Non-Fluent Aphasia: C9orf72, IFNG, IGFALS, SOD1
Continuous Muscle Fiber Activity, Hereditary: KCNA1
Chronic Intestinal Failure: FGF19, GCG, IGF1
Persistent Hyperplastic Primary Vitreous, Autosomal Recessive: ATOH7, TSPAN12
Ocular Muscular Dystrophy: FGF21, POLG, TWNK
Deficiency Of Platelet Glycoprotein 1B: GP1BA, GP1BB, GP9
Gastrointestinal Angiodysplasia: ACVRL1, ENG, HIF1A, VWF
  Dysplasia affecting the vasculature of the gastrointestinal tract. (Human Phenotype Ontology, HP_0000471)
Late Cortical Cerebellar Atrophy: PDYN
Autoimmune Encephalopathy With Parasomnia And Obstructive Sleep Apnea: ADCY5, IGLON5
Axial Hypermetropia: MYRF
Other Acute Reactions To Stress: ACHE
Central Nervous System Metabolic Disorders: ALDH5A1, CPT2
Linitis Plastica: CDH1, ERBB2, IGH, PSCA
Partial Absence Of Cerebellar Vermis: PACS1, PIGN
Wasting Disease, Chronic: PRNP, TBATA
Autosomal Dominant Hyperinsulinism: ABCC8, KCNJ11
